Organism: Caenorhabditis elegans
Source: WormEnrichr library Phenotypes WormBase 2018
Set type: genes associated with a phenotype

Genes (10):
- cat-2 (Biopterin-dependent aromatic amino acid hydroxylase family profile domain-containing protein;Tyrosine 3-monooxygenase)
- glr-1 (Glutamate receptor 1)
- nmr-1 (LITAF domain-containing protein)
- npr-8 (G-protein coupled receptors family 1 profile domain-containing protein;putative G-protein coupled receptor npr-8)
- pcca-1 (Propionyl-CoA carboxylase alpha chain, mitochondrial)
- sgca-1 (CADG domain-containing protein;Dystroglycan-type cadherin-like domain-containing protein)
- stn-2 (PDZ domain-containing protein)
- tph-1 (Biopterin-dependent aromatic amino acid hydroxylase family profile domain-containing protein)
- unc-25 (Glutamate decarboxylase;Glutamate decarboxylase 1)
- ZK1290.18 (ncRNA)

Gene set: head movement variant WBPhenotype:0001265
